Signature: Ovarian_Spentzos05_93genes
Species: Homo sapiens
Database: GeneSigDB
Description: Table - 93-gene signature sorted by t -value. The 93-gene signature referred to as the Chemotherapy Response Profile (CRP) was identified through its association with pathologic complete response.
Tissue: Ovarian
Study organism: Human
Platform: affy_HG-U95A
Source paper: PMID 16204010, SuppTable1

Genes (57):
UBE2L3 IFIT1 MAD1L1 RGS12 CEBPA SKIL EPHB2 EPHB3 UTY RGS6 SNTB2 SPAG9 PRP4K GRM1 CFTR IFNAR2 ALMS1 ITGB4 SF3B1 GBP1 BCR ATXN2 LAT CTBP1 PDE4DIP
RASSF1 GUCY1A2 GTF2IRD2 TBX5 ICAM2 IDS GM2A BAX NFAT5 MKNK1 FABP3 NPPA ADRA2A THBS1 IGLC2 CCL1 IL18RAP ZBTB17 OSBPL8 ADGRB3 NFIB LOX RB1 HEXA MRPL33
APBA3 GTF2E2 LINC01587 ARID3A S100A2 PRDM2 RGS4
